# Familial isolated pituitary adenoma

Organism: Homo sapiens
Source: Orphanet rare diseases and associated genes

A rare, hereditary endocrine tumor characterized by a benign pituitary adenoma that is either secreting (e.g. prolactin, growth hormone, thyroid stimulating hormone) or non-secreting. Symptoms may occur due to either the hormonal hypersecretion and/or the mass effect of the lesion on local structures in the brain.

Associated genes (2):
- AIP (AHR interacting HSP90 co-chaperone): disease-causing germline mutation(s), PMID:22720333
- CDH23 (cadherin related 23): major susceptibility factor, PMID:28413019

Identifier: ORPHA:314777
Parent terms: is a Pituitary adenoma; is a Hyperpituitarism
